Set: LINC01763
Species: Homo sapiens
Database: Enrichr library lncHUB lncRNA Co-Expression
Set type: genes whose expression correlates most with the named gene across public RNA-seq samples
Resource: https://amp.pharm.mssm.edu/lnchub/

Genes (100):
ABCA2, ABHD8, ACYP2, AGBL5, AMN1, APBB1, APLP1, ARL8A, B3GAT1, B4GAT1, BACE1, BEX1, BRSK1, C1orf122, CAMK2N2, CAMTA1, CLDN11, CLDND1, CLIP3, CNDP1, CNIH2, CNP, CNTN2, CNTNAP4, CPT1C,
DBNDD2, DOK5, DPYSL5, ERI3, ERMN, ETFBKMT, FAM90A1, FEZ1, GDI1, GNAO1, GPR137C, GPR173, GPR62, HAPLN2, KIF1A, LMTK1, LRRC4B, MAG, MAP6, MAP6D1, MAPK8IP1, MAPRE3, MAST1, MBP, MOBP,
MOG, MPP2, NACAD, NDUFB6, NKIRAS1, NRSN2, NYAP1, OST4, PAQR6, PCBP4, PDE6D, PDXP, PLEKHB1, PLP1, POLR2J, PPP1R3F, PPP2R2B, PRAF2, PRR18, PRRT1, PSAT1, PSTK, QDPR, RAB39B, REEP2,
RHEB, RTL8C, SEC61A2, SEPTIN4, SHISA4, SLC24A2, SNRNP27, STMN4, SV2A, SYS1-DBNDD2, TAS2R14, TBCB, TCEA2, TCEAL5, TCEAL7, TMEM151A, TMEM198, TMEM235, TMEM278, TMOD1, TSTD2, TUBB4A, UBE2D4, UCHL1, ZNF536
